microRNA set: COL4A6
Species: Homo sapiens
Database: miEAA, miRTarBase mature

microRNAs (2):
- hsa-miR-29b-3p
- hsa-miR-197-3p
